# Taselisib

Organism: Homo sapiens
Source: KEA3, KinomeScan library
Content: kinases bound by a drug in KINOMEscan assays

Kinases bound (7):
PIK3C2B PIK3C3 PIK3CA PIK3CB PIK3CD PIK3CG RPS6KA6
